Organism: Homo sapiens
Source: Enrichr library Orphanet Augmented 2021
Set type: genes associated with a disease
Resource: http://www.orphadata.org/

Genes (101):
- C1QB (complement C1q B chain)
- CSF2RB (colony stimulating factor 2 receptor subunit beta)
- FRY (FRY microtubule binding protein)
- TDRD10 (tudor domain containing 10)
- FLT4 (fms related receptor tyrosine kinase 4)
- MRC1 (mannose receptor C-type 1)
- SCARF1 (scavenger receptor class F member 1)
- ZNF366 (zinc finger protein 366)
- CLEC1A (C-type lectin domain family 1 member A)
- WDFY4 (WDFY family member 4)
- ENTPD1 (ectonucleoside triphosphate diphosphohydrolase 1)
- FLI1 (Fli-1 proto-oncogene, ETS transcription factor)
- CFLAR (CASP8 and FADD like apoptosis regulator)
- C1QC (complement C1q C chain)
- TAMALIN (trafficking regulator and scaffold protein tamalin)
- GRAP (GRB2 related adaptor protein)
- SELP (selectin P)
- GIMAP7 (GTPase, IMAP family member 7)
- SHE (Src homology 2 domain containing E)
- CSF1R (colony stimulating factor 1 receptor)
- IL11RA (interleukin 11 receptor subunit alpha)
- FCGR3A (Fc gamma receptor IIIa)
- ERG (ETS transcription factor ERG)
- C1QA (complement C1q A chain)
- GIMAP6 (GTPase, IMAP family member 6)
- FGD5 (FYVE, RhoGEF and PH domain containing 5)
- MYO15B (myosin XVB)
- SNRK (SNF related kinase)
- TMEM273 (transmembrane protein 273)
- ECSCR (endothelial cell surface expressed chemotaxis and apoptosis regulator)
- MYH11 (myosin heavy chain 11)
- ARHGEF15 (Rho guanine nucleotide exchange factor 15)
- MTMR10 (myotubularin related protein 10)
- ANGPT2 (angiopoietin 2)
- CMKLR1 (chemerin chemokine-like receptor 1)
- LILRB5 (leukocyte immunoglobulin like receptor B5)
- IL3RA (interleukin 3 receptor subunit alpha)
- CD163 (CD163 molecule)
- ELMO1 (engulfment and cell motility 1)
- ADGRF5 (adhesion G protein-coupled receptor F5)
- MMRN1 (multimerin 1)
- DIPK2B (divergent protein kinase domain 2B)
- CDH5 (cadherin 5)
- KANK3 (KN motif and ankyrin repeat domains 3)
- LAPTM5 (lysosomal protein transmembrane 5)
- BCL6B (BCL6B transcription repressor)
- CD34 (CD34 molecule)
- ROBO4 (roundabout guidance receptor 4)
- ESAM (endothelial cell adhesion molecule)
- DYSF (dysferlin)
- CLEC3B (C-type lectin domain family 3 member B)
- GIMAP8 (GTPase, IMAP family member 8)
- SIGLEC1 (sialic acid binding Ig like lectin 1)
- ADCY4 (adenylate cyclase 4)
- VSIG4 (V-set and immunoglobulin domain containing 4)
- GIMAP4 (GTPase, IMAP family member 4)
- EMCN (endomucin)
- VWF (von Willebrand factor)
- AOC3 (amine oxidase copper containing 3)
- A2M (alpha-2-macroglobulin)
- ACVRL1 (activin A receptor like type 1)
- ZNF862 (zinc finger protein 862)
- PECAM1 (platelet and endothelial cell adhesion molecule 1)
- GOLGA8N (golgin A8 family member N)
- FOLR2 (folate receptor beta)
- MMRN2 (multimerin 2)
- CCL14 (C-C motif chemokine ligand 14)
- CAPN3 (calpain 3)
- SH2D3C (SH2 domain containing 3C)
- TMEM204 (transmembrane protein 204)
- NHSL2 (NHS like 2)
- SNED1 (sushi, nidogen and EGF like domains 1)
- CLDN5 (claudin 5)
- GIMAP5 (GTPase, IMAP family member 5)
- LYVE1 (lymphatic vessel endothelial hyaluronan receptor 1)
- CD93 (CD93 molecule)
- MS4A7 (membrane spanning 4-domains A7)
- PCDH12 (protocadherin 12)
- ENG (endoglin)
- STAB1 (stabilin 1)
- MYCT1 (MYC target 1)
- MPEG1 (macrophage expressed 1)
- CALCRL (calcitonin receptor like receptor)
- GPR34 (G protein-coupled receptor 34)
- AMY2B (amylase alpha 2B)
- MS4A4A (membrane spanning 4-domains A4A)
- CD4 (CD4 molecule)
- NOTCH4 (notch receptor 4)
- TNFRSF1B (TNF receptor superfamily member 1B)
- MS4A6A (membrane spanning 4-domains A6A)
- PLVAP (plasmalemma vesicle associated protein)
- CARD8 (caspase recruitment domain family member 8)
- CLEC14A (C-type lectin domain containing 14A)
- DNAH1 (dynein axonemal heavy chain 1)
- DCHS1 (dachsous cadherin-related 1)
- GJA4 (gap junction protein alpha 4)
- GIMAP1 (GTPase, IMAP family member 1)
- GPIHBP1 (glycosylphosphatidylinositol anchored high density lipoprotein binding protein 1)
- FGL2 (fibrinogen like 2)
- TIE1 (tyrosine kinase with immunoglobulin like and EGF like domains 1)
- CETP (cholesteryl ester transfer protein)

Gene list: Diencephalic-mesencephalic junction dysplasia ORPHA:319192
